Compound: PD132770
Species: Homo sapiens
Database: Probes & Drugs

Targets (11):
- CYP1A2 (cytochrome P450 family 1 subfamily A member 2): biochemical pActivity 7.0
- CYP2C19 (cytochrome P450 family 2 subfamily C member 19): biochemical pActivity 7.2
- CYP2C9 (cytochrome P450 family 2 subfamily C member 9): biochemical pActivity 6.8
- CYP2D6 (cytochrome P450 family 2 subfamily D member 6 (gene/pseudogene)): biochemical pActivity 6.7
- CYP3A4 (cytochrome P450 family 3 subfamily A member 4): biochemical pActivity 6.5
- KMT2A (lysine methyltransferase 2A): biochemical pActivity 4.75
- LMNA (lamin A/C): biochemical pActivity 5.1
- MEN1 (menin 1): biochemical pActivity 4.75
- RORC (RAR related orphan receptor C): biochemical pActivity 5.2
- TSHR (thyroid stimulating hormone receptor): biochemical pActivity 4.8
- ULK1 (unc-51 like autophagy activating kinase 1): cellular pActivity 6.58
